Organism: Homo sapiens
Source: GeneSigDB
Tissue: Kidney
Study organism: Human
Platform: affy_U133A
Source paper: PMID 16210374, Table41

Genes (16):
- ACTN4 (actinin alpha 4)
- ADAM9 (ADAM metallopeptidase domain 9)
- AHR (aryl hydrocarbon receptor)
- CKS2 (CDC28 protein kinase regulatory subunit 2)
- GAS1 (growth arrest specific 1)
- GRK6 (G protein-coupled receptor kinase 6)
- ID2 (inhibitor of DNA binding 2)
- IGFBP1 (insulin like growth factor binding protein 1)
- MYT1 (myelin transcription factor 1)
- PPIB (peptidylprolyl isomerase B)
- SCG5 (secretogranin V)
- SRSF3 (serine and arginine rich splicing factor 3)
- STAT1 (signal transducer and activator of transcription 1)
- SVIL (supervillin)
- TRAM1 (translocation associated membrane protein 1)
- ZMYM2 (zinc finger MYM-type containing 2)

Signature: Kidney_Wu06_16genes
TABLE 4. The top decreased genes in the glomeruli of ORG patients compared with controls (>2-fold; P < 0.01) 1 Ratio of average expression level (normalized data) in glomeruli from the controls compared with that from the ORG patients. The minus sign represents down-regulation of the genes.
